Organism: Homo sapiens
Source: PathWhiz, Enrichment Map gene sets

Genes (10):
ABCD1 ABCD2 ACSL1 CPT2 CRAT CROT PEX11G PEX13 PEX14 SLC25A20

Pathway: Beta Oxidation of Very Long Chain Fatty Acids
Identifier: PW000161
